Organism: Homo sapiens
Source: ChEA3 tissue library, other lower GI
Content: genes co-expressed with the factor in samples of this tissue

Co-expressed genes (300):
CR2, MS4A1, CD19, WDFY4, TRAF3IP3, CD79A, FCRLA, MPEG1, P2RX5, FCER2, TCL1A, LTB, TTC24, C12orf42, IGHD, FCRL1, PPP1R16B, RASSF5, NCKAP1L, CD38, IRAG2, CD69, CD48, DNASE1L3, TNFSF11,
SASH3, FCMR, MMP12, IRF8, FCRL3, CTLA4, DEFA1B, IKZF1, CARMIL2, IL17REL, TMC8, SP140, IL16, HLA-DRA, CCL21, CASP1, CIITA, RCSD1, CCR7, CORO1A, KRT77, PTPN22, RGS1, SIRPG, CD22,
STK17B, FDCSP, LTA, ICOS, IL10RA, FCRL4, CAVIN2, GPR31, PTPRC, SNX20, PRKCB, TBC1D10C, ARHGAP9, TLR10, HLA-DOA, ZNF831, CYLD, SLC9A9, BTG1, XKR9, TAGAP, INPP5D, ITGAL, IL21, P2RY8,
CD79B, PLCB2, LAP3, CH507-42P11.8, CTSS, FGD2, LYZ, GVINP1, CCL19, IL7R, GPR183, TRAC, PTPRCAP, TIFAB, CD96, HLA-DPA1, BTK, TRBV21-1, VPREB1, TRBC2, PARVG, GPR65, SLC28A2, CLEC9A, IL2RA,
CYTIP, CALHM6, H3C10, AC008984.6, GCSAM, AOAH, UBD, DOCK2, IGLC5, RHOH, STK4, CD1C, HNRNPA1P70, ZNF267, RASAL3, SNRK, IKZF3, CCL24, HLA-F, NPNT, MXD1, DEFA4, REG3A, STAT4, LGALS9B,
ARHGDIB, CD5, TRBV7-9, DAZL, PLEKHA2, VCAM1, FGD3, BLK, IL22RA2, ENTHD1, PRSS2, PARP15, IL21R, JAML, TNFRSF13C, ARAP2, TNFRSF13B, LCK, ITLN2, FUT4, MALRD1, IL9RP3, PRELID2, NCF4, PLCL2,
TRBV29-1, EFL1, H3C7, KLRC4-KLRK1, RUNX3, SULT1A1, CLEC17A, CYP4F24P, TRBV6-5, GLUD1, GHRHR, TMEM71, P2RY10, GBP5, CD247, GIMAP5, IDI1, LRRC8B, SPNS3, HCLS1, CD37, PDZK1, NPY4R, CNN2P2, TRAV29DV5,
SERPINA9, PLCH2, FLT3, MCTP2, OR2I1, CD163L1, WEE2, ARHGAP30, H3C13, SULT1A2, SLAMF7, CERS6, FYB1, PTGER4, ELMO1, RP11-320N7.1, ADAP2, CARINH, CARD11, TRBV6-6, RP11-18B3.2, TRBV12-3, OVOS2P, CASP5, BCL11B,
REP15, PRKY, DPYD, H2BP1, TBC1D14, BLNK, RP11-206L10.8, ADH1B, GIMAP6, DNMT3L, MYB, RNF103, KCNJ10, HSD3B1, IGHEP1, B2M, AC010086.1, FOXN3, DGKD, BTG1P1, CD101, FAM91A1, COL19A1, BRINP3, ARHGAP25,
RAB44, RP11-146B14.1, C3orf85, BRI3BP, AP000925.2, CYRIB, TRIM40, MEF2C, NOS2, ST13P15, CRHBP, RP11-1305N21.3, LGALS9C, TRPV2, LMO7, PPP1R2, TRAV8-6, IGKV2D-28, PIK3R6, RMDN2, ARHGAP4, TSPAN33, PTPN2P1, TRAT1, ACSL6,
PNOC, GIMAP8, LORICRIN, TCP10L3, TMEM238L, RTL1, CD74, MYCL, TRPM5, CASP1P2, RELT, HAPSTR1, SYNE3, KCNE3, SPECC1L-ADORA2A, PARGP1, RPL23AP22, HNRNPA1P17, KRTAP5-2, RP11-494K3.2, HAS2, C20orf204, PGLYRP4, FAR2, SIGLEC6,
SNX18P9, GLUD1P2, IRF4, IGKC, HLA-DQB1, DOCK8, GNG2, SIGLEC17P, GJB4, ZNF518A, NFATC3, SEC16B, PHB1P8, GOLGA7B, FOXD3, RP11-756A22.7, IL2RG, ANO5, UBASH3A, RP11-495P10.10, SMIM31, MALL, PTPRB, SPIC, MGAT2

Transcription factor: PAX5 (paired box 5)
